acetyl-CoA transmembrane transporter activity
Homo sapiens, Harmonizome dataset GO Molecular Function Annotations 2023

Enables the directed movement of acetyl-CoA into, out of or within a cell, or between cells. Acetyl-CoA is a derivative of coenzyme A in which the sulfhydryl group is acetylated; it is a metabolite derived from several pathways (e.g. glycolysis, fatty acid oxidation, amino-acid catabolism) and is further metabolized by the tricarboxylic acid cycle. It is a key intermediate in lipid and terpenoid biosynthesis. (Gene Ontology, GO_0008521)

Link: http://amigo.geneontology.org/amigo/term/GO:0008521
Set type: molecular function
Association: gene-molecular function associations from curated gene annotations
Measurement: association by literature curation

Genes (1):
- SLC33A1 (solute carrier family 33 member 1)
